Organism: Homo sapiens
Source: CellMarker 2.0
Tissue: Blood
Condition: normal

Marker genes (8):
- CD1C (CD1c molecule): review (PMID 31156637)
- CD33 (CD33 molecule): review (PMID 31156637)
- CD5 (CD5 molecule): review (PMID 31156637)
- SIRPα: review (PMID 31156637)
- HLA-DR: review (PMID 31156637)
- ITGAM (integrin subunit alpha M): review (PMID 31156637)
- FCGR2B (Fc gamma receptor IIb): review (PMID 31156637)
- ITGAX (integrin subunit alpha X): review (PMID 31156637)

Cell type: Conventional dendritic cell 2-A (cDC2-A), Blood
Papers: Human Dendritic Cell Subsets, Ontogeny, and Impact on HIV Infection. Frontiers in immunology 2019 (PMID 31156637)
